neurodevelopmental disorder with microcephaly, cataracts, and renal abnormalities
Homo sapiens, GenCC gene-disease validity submissions

Identifier: MONDO:0060664

Genes (1):
- GEMIN4 (gem nuclear organelle associated protein 4): limited (autosomal recessive, Ambry Genetics); strong (autosomal recessive, Labcorp Genetics (formerly Invitae)) PMID:25558065 PMID:27878435; strong (autosomal recessive, G2P) PMID:25558065 PMID:27878435; strong (autosomal recessive, PanelApp Australia) PMID:25558065 PMID:27878435
